Organism: Homo sapiens
Source: Enrichr library DisGeNET
Set type: genes associated with a disease
Resource: https://www.disgenet.org

Genes (18):
APP, ATM, CACNA1A, HBB, HSD17B6, LAT, MAOB, MBP, OXCT1, PAH, PTS, QDPR, SLC38A7, SLC7A5, SOD1, SPR, TH, TXNRD1

Gene list: Classical phenylketonuria
